Organism: Homo sapiens
Source: Harmonizome dataset GO Molecular Function Annotations
Set type: molecular function
Association: gene-molecular function associations from curated gene annotations
Measurement: association by literature curation

Genes (7):
BRD8, NR1H4, NR1I3, NR2F6, NR4A3, THRA, THRB

Set: thyroid hormone receptor activity
Combining with thyroid hormone and transmitting the signal to the transcriptional machinery by interacting selectively and non-covalently with a specific DNA sequence in order to modulate transcription by RNA polymerase II. (Gene Ontology, GO_0004887)
Link: http://amigo.geneontology.org/amigo/term/GO:0004887
